FAM160A1
Homo sapiens, miEAA, NPInter mature

microRNAs (43):
- hsa-miR-411-3p
- hsa-miR-181d-5p
- hsa-miR-26a-2-3p
- hsa-miR-548l
- hsa-miR-548b-3p
- hsa-miR-16-1-3p
- hsa-miR-26b-3p
- hsa-miR-548j-5p
- hsa-miR-548i
- hsa-miR-548h-5p
- hsa-miR-548c-3p
- hsa-miR-503-5p
- hsa-miR-539-5p
- hsa-miR-181a-3p
- hsa-miR-562
- hsa-miR-548a-5p
- hsa-miR-494-3p
- hsa-miR-548k
- hsa-miR-4262
- hsa-miR-497-3p
- hsa-miR-548w
- hsa-miR-302c-3p
- hsa-miR-195-3p
- hsa-miR-936
- hsa-miR-873-5p
- hsa-miR-3125
- hsa-miR-3143
- hsa-miR-15b-3p
- hsa-miR-548d-3p
- hsa-miR-33b-3p
- hsa-miR-15a-3p
- hsa-miR-33a-3p
- hsa-miR-4261
- hsa-miR-543
- hsa-miR-4465
- hsa-miR-551b-3p
- hsa-miR-559
- hsa-miR-424-3p
- hsa-miR-181c-3p
- hsa-miR-548n
- hsa-miR-181b-5p
- hsa-miR-646
- hsa-miR-1297
